Transcription factor: GATA3 (GATA binding protein 3) (part 3 of 5)
Species: Homo sapiens
Database: TFLink, small- and large-scale evidence

Targets, continued:
ITM2A, ITM2B, ITM2C, ITPA, ITPK1, ITPKA, ITPKB, ITPKC, ITPR1, ITPR2, ITPR3, ITPRID1, ITPRID2, ITPRIP, ITPRIPL1, ITPRIPL2, ITSN1, ITSN2, IVD, IVL, IVNS1ABP, IWS1, IZUMO4, JADE1, JADE2,
JADE3, JAG1, JAGN1, JAK1, JAK2, JAK3, JAKMIP1, JAKMIP2, JAM2, JAM3, JAML, JARID2, JAZF1, JCAD, JDP2, JKAMP, JMJD1C, JMJD4, JMJD6, JMJD7, JMJD8, JMY, JOSD1, JOSD2, JPH1,
JPH2, JPT1, JPT2, JRK, JRKL, JSRP1, JTB, JUN, JUNB, JUND, JUP, KAAG1, KALRN, KANK1, KANK2, KANK3, KANSL1, KANSL1L, KANSL2, KANSL3, KANTR, KARS1, KASH5, KAT14, KAT2A,
KAT2B, KAT5, KAT6A, KAT6B, KAT7, KAT8, KATNA1, KATNAL1, KATNAL2, KATNB1, KATNBL1, KATNIP, KAZALD1, KAZN, KBTBD11, KBTBD2, KBTBD3, KBTBD4, KBTBD6, KBTBD7, KBTBD8, KCMF1, KCNA10, KCNA2, KCNA6,
KCNA7, KCNAB1, KCNAB2, KCNB1, KCNB2, KCNC1, KCNC2, KCNC3, KCNC4, KCND1, KCND2, KCND3, KCNE2, KCNF1, KCNG3, KCNG4, KCNH1, KCNH2, KCNH3, KCNH5, KCNH6, KCNH8, KCNIP1, KCNIP2, KCNIP3,
KCNIP4, KCNJ10, KCNJ11, KCNJ13, KCNJ15, KCNJ3, KCNJ4, KCNJ5-AS1, KCNJ6, KCNJ8, KCNK1, KCNK12, KCNK13, KCNK15, KCNK17, KCNK2, KCNK3, KCNK5, KCNK6, KCNK9, KCNMA1, KCNMB2, KCNMB4, KCNN3, KCNN4,
KCNQ1, KCNQ2, KCNQ5, KCNS3, KCNT1, KCNT2, KCNV1, KCTD1, KCTD10, KCTD11, KCTD12, KCTD13, KCTD14, KCTD15, KCTD16, KCTD17, KCTD18, KCTD19, KCTD2, KCTD20, KCTD21, KCTD3, KCTD5, KCTD6, KCTD7,
KCTD8, KCTD9, KDELR1, KDELR2, KDF1, KDM1A, KDM1B, KDM2A, KDM2B, KDM3A, KDM3B, KDM4A, KDM4B, KDM4C, KDM4D, KDM5A, KDM5B, KDM5C, KDM5D, KDM6A, KDM6B, KDM7A, KDM8, KDR, KDSR,
KEAP1, KEL, KGD4, KHDC1, KHDC4, KHDRBS1, KHDRBS3, KHK, KHNYN, KHSRP, KIAA0040, KIAA0232, KIAA0319, KIAA0319L, KIAA0408, KIAA0513, KIAA0586, KIAA0753, KIAA0825, KIAA0930, KIAA1143, KIAA1191, KIAA1217, KIAA1328, KIAA1549,
KIAA1549L, KIAA1586, KIAA1671, KIAA1755, KIAA1958, KIAA2012, KIAA2013, KICS2, KIDINS220, KIF11, KIF12, KIF13A, KIF13B, KIF14, KIF15, KIF16B, KIF17, KIF18A, KIF18B, KIF19, KIF1A, KIF1B, KIF1C, KIF20A, KIF20B,
KIF21A, KIF21B, KIF22, KIF23, KIF26A, KIF26B, KIF27, KIF2A, KIF2C, KIF3A, KIF3B, KIF5A, KIF5B, KIF5C, KIF6, KIF7, KIF9, KIFAP3, KIFBP, KIFC1, KIFC2, KIFC3, KIN, KIR3DX1, KIRREL1,
KITLG, KIZ, KL, KLC1, KLC2, KLC4, KLF10, KLF11, KLF13, KLF14, KLF15, KLF16, KLF18, KLF2, KLF3, KLF4, KLF5, KLF6, KLF7, KLF8, KLHDC1, KLHDC10, KLHDC2, KLHDC3, KLHDC4,
KLHDC7A, KLHDC7B, KLHDC8A, KLHDC8B, KLHDC9, KLHL10, KLHL11, KLHL12, KLHL17, KLHL18, KLHL2, KLHL20, KLHL21, KLHL22, KLHL23, KLHL24, KLHL25, KLHL26, KLHL27, KLHL28, KLHL29, KLHL3, KLHL32, KLHL35, KLHL36,
KLHL38, KLHL4, KLHL40, KLHL41, KLHL42, KLHL5, KLHL6, KLHL7, KLHL8, KLK1, KLK10, KLK11, KLK13, KLK15, KLK2, KLK6, KLLN, KLRC1, KLRD1, KLRG1, KLRK1, KMO, KMT2A, KMT2B, KMT2C,
KMT2D, KMT2E, KMT5A, KMT5B, KMT5C, KNCN, KNL1, KNOP1, KNSTRN, KNTC1, KPNA1, KPNA2, KPNA3, KPNA4, KPNA5, KPNA6, KPNA7, KPNB1, KPTN, KRABD1, KRABD2, KRABD3, KRABD4, KRABD5, KRAS,
KRCC1, KREMEN2, KRI1, KRIT1, KRR1, KRT1, KRT10, KRT10-AS1, KRT13, KRT14, KRT15, KRT18, KRT19, KRT222, KRT23, KRT3, KRT34, KRT4, KRT5, KRT7, KRT77, KRT79, KRT8, KRT80, KRT86,
KRT9, KRTAP10-5, KRTAP12-3, KRTAP12-4, KRTAP13-1, KRTAP13-2, KRTAP2-1, KRTAP2-3, KRTAP2-4, KRTAP21-3, KRTAP3-1, KRTAP3-2, KRTAP3-3, KRTAP4-6, KRTAP4-7, KRTAP4-8, KRTAP4-9, KRTAP5-2, KRTAP7-1, KRTAP9-4, KRTAP9-6, KRTAP9-9, KRTCAP2, KRTDAP, KSR1,
KSR2, KTI12, KTN1, KXD1, KYAT1, KYAT3, KYNU, L1CAM, L2HGDH, L3HYPDH, L3MBTL1, L3MBTL2, L3MBTL3, LACC1, LACTB, LACTB2, LAD1, LAGE3, LAIR1, LAIR2, LAMA2, LAMA3, LAMA4, LAMA5, LAMB1,
LAMB2, LAMB3, LAMB4, LAMC1, LAMC2, LAMP1, LAMP2, LAMP3, LAMP5, LAMTOR1, LAMTOR2, LAMTOR3, LAMTOR4, LAMTOR5, LANCL1, LANCL2, LAP3, LAPTM4A, LAPTM4B, LAPTM5, LARGE1, LARGE2, LARP1, LARP1B, LARP4,
LARP4B, LARP6, LARP7, LARS1, LARS2, LAS1L, LASP1, LAT, LAT2, LATS1, LATS2, LAX1, LAYN, LBH, LBHD1, LBR, LBX2, LCA5, LCA5L, LCE3A, LCK, LCLAT1, LCMT1, LCMT2, LCN15,
LCN2, LCN8, LCNL1, LCOR, LCORL, LCP1, LCP2, LDAF1, LDAH, LDB1, LDB2, LDB3, LDHA, LDHAL6A, LDHB, LDHC, LDHD, LDLR, LDLRAD1, LDLRAD3, LDLRAD4, LDLRAP1, LEF1, LEFTY2, LEKR1,
LEMD1, LEMD2, LEMD3, LENG1, LENG8, LEO1, LEPR, LEPROT, LEPROTL1, LETM1, LETM2, LETMD1, LFNG, LGALS1, LGALS12, LGALS2, LGALS3, LGALS3BP, LGALS8, LGALS9, LGALS9C, LGALSL, LGI1, LGI2, LGI4,
LGMN, LGR4, LGR5, LGR6, LGSN, LHCGR, LHFPL1, LHFPL2, LHFPL4, LHFPL5, LHFPL6, LHFPL7, LHPP, LHX1, LHX2, LHX4, LHX6, LHX8, LHX9, LIAS, LIAT1, LIFR, LIG3, LIG4, LIMA1,
LIMCH1, LIMD1, LIMD2, LIME1, LIMK1, LIMK2, LIMS1, LIMS2, LIN28A, LIN28B, LIN37, LIN52, LIN54, LIN7A, LIN7B, LIN7C, LIN9, LINC02218, LINC02694, LINC02881, LINC02898, LINC03040, LINC03041, LINC03042, LINC03043,
LINGO1, LINGO2, LINGO4, LINS1, LIPA, LIPC, LIPE, LIPH, LIPM, LIPT1, LIPT2, LITAF, LIX1, LIX1L, LLGL1, LLGL2, LLPH, LMAN1, LMAN1L, LMAN2, LMAN2L, LMBR1, LMBR1L, LMBRD1, LMBRD2,
LMCD1, LMF1, LMF2, LMLN, LMNA, LMNB1, LMNB2, LMNTD1, LMNTD2, LMO1, LMO2, LMO3, LMO4, LMO7, LMTK2, LMTK3, LMX1B, LNP1, LNPEP, LNPK, LNX1, LNX2, LOC100505841, LOC112694756, LOC114841037,
LOC402624, LOC441493, LOC645967, LOC730098, LONP1, LONP2, LONRF1, LONRF3, LOX, LOXHD1, LOXL1, LOXL2, LOXL3, LOXL4, LPAR1, LPAR2, LPAR5, LPAR6, LPCAT2, LPCAT3, LPCAT4, LPGAT1, LPIN1, LPIN2, LPIN3,
LPP, LPXN, LRATD1, LRATD2, LRBA, LRCH1, LRCH3, LRCH4, LRFN2, LRFN3, LRFN4, LRGUK, LRIF1, LRIG1, LRIG2, LRIG3, LRMDA, LRP10, LRP11, LRP12, LRP1B, LRP2, LRP2BP, LRP3, LRP4,
LRP5, LRP5L, LRP6, LRP8, LRPAP1, LRPPRC, LRR1, LRRC1, LRRC14, LRRC15, LRRC17, LRRC2, LRRC20, LRRC23, LRRC24, LRRC25, LRRC27, LRRC28, LRRC31, LRRC32, LRRC34, LRRC36, LRRC37A3, LRRC37B, LRRC38,
LRRC3C, LRRC4, LRRC40, LRRC41, LRRC42, LRRC43, LRRC45, LRRC46, LRRC47, LRRC49, LRRC4C, LRRC52, LRRC55, LRRC57, LRRC58, LRRC59, LRRC61, LRRC63, LRRC69, LRRC7, LRRC70, LRRC71, LRRC74B, LRRC75A, LRRC75B,
LRRC8A, LRRC8B, LRRC8C, LRRC8D, LRRC8E, LRRCC1, LRRD1, LRRFIP1, LRRFIP2, LRRIQ1, LRRIQ3, LRRIQ4, LRRK2, LRRN1, LRRN3, LRRN4, LRRTM2, LRRTM3, LRSAM1, LRTM1, LRTOMT, LRWD1, LSAMP, LSG1, LSM1,
LSM10, LSM11, LSM12, LSM14A, LSM14B, LSM2, LSM4, LSM5, LSM6, LSM7, LSM8, LSP1, LSR, LSS, LST1, LTA4H, LTAP1, LTB, LTB4R, LTBP1, LTBP2, LTBP3, LTBP4, LTBR, LTC4S,
LTN1, LTO1, LTV1, LUC7L, LUC7L2, LUC7L3, LUM, LURAP1L, LUZP1, LXN, LY6D, LY6E, LY6G5B, LY6G5C, LY6H, LY6K, LY9, LY96, LYAR, LYL1, LYN, LYNX1, LYNX1-SLURP2, LYPD1, LYPD3,
LYPD5, LYPD6, LYPD6B, LYPLA1, LYPLA2, LYPLAL1, LYRM1, LYRM2, LYRM4, LYRM7, LYRM9, LYSET, LYSMD1, LYSMD2, LYSMD3, LYSMD4, LYST, LZIC, LZTFL1, LZTR1, LZTS1, LZTS2, LZTS3, M1AP, M6PR,
MAB21L1, MAB21L3, MAB21L4, MACC1, MACF1, MACIR, MACO1, MACROD1, MACROD2, MACROH2A1, MACROH2A2, MAD1L1, MAD2L1, MAD2L1BP, MAD2L2, MADCAM1, MADD, MAEA, MAEL, MAF, MAF1, MAFA, MAFB, MAFF, MAFG,
MAFK, MAG, MAGEB2, MAGED1, MAGED2, MAGEF1, MAGEH1, MAGI1, MAGI2, MAGI3, MAGIX, MAGOH, MAGOHB, MAGT1, MAIP1, MAJIN, MAK, MAK16, MAL, MAL2, MALL, MALRD1, MALSU1, MALT1, MAMDC2,
MAMDC4, MAML1, MAML2, MAML3, MAMLD1, MAMSTR, MAN1A1, MAN1A2, MAN1B1, MAN1C1, MAN2A1, MAN2A2, MAN2B1, MAN2B2, MAN2C1, MANBA, MANBAL, MANEA, MANEAL, MANF, MANSC1, MANSC4, MAOA, MAP1A, MAP1B,
MAP1LC3A, MAP1LC3B, MAP1LC3B2, MAP1S, MAP2, MAP2K1, MAP2K2, MAP2K3, MAP2K4, MAP2K5, MAP2K6, MAP2K7, MAP3K1, MAP3K10, MAP3K11, MAP3K12, MAP3K13, MAP3K14, MAP3K2, MAP3K20, MAP3K21, MAP3K3, MAP3K4, MAP3K5, MAP3K6,
MAP3K7, MAP3K7CL, MAP3K8, MAP3K9, MAP4, MAP4K1, MAP4K2, MAP4K3, MAP4K4, MAP4K5, MAP6D1, MAP7, MAP7D1, MAP7D3, MAP9, MAPDA, MAPK1, MAPK10, MAPK11, MAPK13, MAPK14, MAPK15, MAPK1IP1L, MAPK3, MAPK4,
MAPK6, MAPK7, MAPK8, MAPK8IP1, MAPK8IP3, MAPK9, MAPKAP1, MAPKAPK2, MAPKAPK3, MAPKAPK5, MAPKBP1, MAPRE1, MAPRE2, MAPT, MARCHF10, MARCHF11, MARCHF2, MARCHF3, MARCHF4, MARCHF5, MARCHF6, MARCHF7, MARCHF8, MARCHF9, MARCKS,
MARCO, MARCOL, MARF1, MARK1, MARK2, MARK3, MARK4, MARS1, MARS2, MARVELD1, MARVELD2, MARVELD3, MAS1, MASP2, MAST1, MAST2, MAST3, MAST4, MASTL, MAT1A, MAT2A, MAT2B, MATCAP1, MATCAP2, MATK,
MATN1, MATN2, MATN3, MATR3, MAU2, MAVS, MAX, MAZ, MB, MB21D2, MBD1, MBD2, MBD3, MBD3L1, MBD4, MBD5, MBD6, MBIP, MBL2, MBLAC1, MBLAC2, MBNL1, MBNL2, MBNL3, MBOAT1,
MBOAT2, MBOAT4, MBOAT7, MBP, MBTD1, MBTPS1, MBTPS2, MC2R, MC3R, MC4R, MC5R, MCAM, MCAT, MCC, MCCC1, MCCC2, MCEE, MCEMP1, MCF2L, MCF2L2, MCFD2, MCHR1, MCIDAS, MCL1, MCM10,
MCM2, MCM3, MCM3AP, MCM4, MCM5, MCM6, MCM7, MCM8, MCM9, MCMBP, MCOLN1, MCOLN2, MCOLN3, MCPH1, MCRIP1, MCRIP2, MCRS1, MCTP1, MCTP2, MCTS1, MCU, MCUB, MCUR1, MDC1, MDFIC,
MDFIC2, MDGA1, MDH1, MDH1B, MDH2, MDK, MDM2, MDM4, MDN1, MDP1, MDS2, ME1, ME2, ME3, MEA1, MEAF6, MEAK7, MECOM, MECP2, MECR, MED1, MED10, MED11, MED12, MED12L,
MED13, MED13L, MED14, MED15, MED16, MED17, MED18, MED19, MED20, MED21, MED22, MED23, MED24, MED25, MED26, MED27, MED28, MED29, MED30, MED31, MED4, MED6, MED7, MED8, MED9,
MEF2A, MEF2B, MEF2C, MEF2D, MEGF10, MEGF11, MEGF6, MEGF8, MEGF9, MEIG1, MEIKIN, MEIOB, MEIOC, MEIOSIN, MEIS1, MEIS2, MELK, MELTF, MEMO1, MEN1, MEOX1, MEPCE, MERTK, MESD, MESP1,
MESP2, MEST, MET, METAP1, METAP1D, METAP2, METRNL, METTL13, METTL14, METTL15, METTL16, METTL17, METTL18, METTL21A, METTL22, METTL23, METTL25, METTL25B, METTL26, METTL27, METTL2A, METTL2B, METTL3, METTL4, METTL5,
METTL6, METTL8, METTL9, MEX3B, MEX3C, MFAP1, MFAP2, MFAP3, MFAP3L, MFAP4, MFAP5, MFF, MFGE8, MFHAS1, MFN1, MFN2, MFNG, MFSD1, MFSD11, MFSD12, MFSD2A, MFSD6, MFSD8, MGA, MGARP,
MGAT1, MGAT2, MGAT3, MGAT4A, MGAT4B, MGAT4C, MGAT5, MGAT5B, MGLL, MGME1, MGMT, MGP, MGRN1, MGST1, MGST2, MGST3, MIA2, MIA3, MIB1, MIB2, MICAL1, MICAL2, MICAL3, MICALL1, MICALL2,
MICB, MICOS10, MICOS10-NBL1, MICOS13, MICU1, MICU2, MICU3, MID1, MID1IP1, MID2, MIDEAS, MIDN, MIEF1, MIEF2, MIEN1, MIER1, MIER2, MIER3, MIF, MIF4GD, MIGA1, MIGA2, MIIP, MILR1, MIMS1,
MIMS2, MINAR1, MINDY1, MINDY2, MINDY3, MINDY4B, MINK1, MINPP1, MIOS, MIOX, MIPEP, MIPOL1, MIR1915HG, MIR9-1HG, MIS12, MIS18A, MIS18BP1, MISFA, MISO1, MISP, MISP3, MITD1, MITF, MIX23, MKI67,
MKKS, MKLN1, MKNK1, MKNK2, MKRN1, MKRN2, MKRN2OS, MKRN3, MKS1, MLC1, MLEC, MLF1, MLF2, MLH1, MLH3, MLIP, MLKL, MLLT1, MLLT10, MLLT11, MLLT3, MLLT6, MLPH, MLST8, MLX,
MLXIP, MLXIPL, MLYCD, MMAA, MMAB, MMACHC, MMADHC, MMD, MME, MMP1, MMP10, MMP12, MMP14, MMP15, MMP16, MMP17, MMP19, MMP2, MMP21, MMP23B, MMP24OS, MMP27, MMP3, MMP7, MMP8,
MMRN1, MMRN2, MMS19, MMS22L, MMUT, MNAT1, MND1, MNMIP1, MNS1, MNT, MNX1, MOAP1, MOB1A, MOB1B, MOB3A, MOB3B, MOB3C, MOB4, MOCOS, MOCS2, MOCS3, MOGAT3, MOGS, MOK, MON1A,
MON1B, MON2, MORC2, MORC3, MORC4, MORF4L1, MORF4L2, MORN1, MORN2, MORN3, MORN4, MORN5, MOS, MOSMO, MOSPD1, MOSPD2, MOSPD3, MOV10, MOV10L1, MOXD1, MPC1, MPC2, MPDU1, MPDZ, MPG,
MPHOSPH10, MPHOSPH6, MPHOSPH8, MPHOSPH9, MPI, MPIG6B, MPLKIP, MPND, MPP1, MPP2, MPP3, MPP4, MPP7, MPPE1, MPPED2, MPRIP, MPST, MPV17, MPV17L2, MPZ, MPZL1, MPZL2, MPZL3, MR1, MRAS,
MRC2, MRE11, MREG, MRFAP1, MRFAP1L1, MRGBP, MRGPRF, MRGPRX2, MRI1, MRM1, MRM2, MRM3, MRNIP, MROH1, MROH2B, MROH6, MROH7, MROH8, MRPL1, MRPL10, MRPL11, MRPL12, MRPL13, MRPL14, MRPL15,
MRPL16, MRPL17, MRPL18, MRPL19, MRPL2, MRPL20, MRPL21, MRPL22, MRPL24, MRPL27, MRPL28, MRPL3, MRPL30, MRPL32, MRPL33, MRPL34, MRPL35, MRPL36, MRPL37, MRPL38, MRPL39, MRPL4, MRPL40, MRPL41, MRPL42,
MRPL43, MRPL44, MRPL45, MRPL46, MRPL47, MRPL48, MRPL49, MRPL50, MRPL51, MRPL52, MRPL53, MRPL54, MRPL55, MRPL57, MRPL58, MRPL9, MRPS10, MRPS11, MRPS12, MRPS14, MRPS15, MRPS16, MRPS17, MRPS18A, MRPS18B,
MRPS18C, MRPS2, MRPS21, MRPS22, MRPS23, MRPS24, MRPS25, MRPS26, MRPS27, MRPS28, MRPS30, MRPS31, MRPS33, MRPS34, MRPS35, MRPS5, MRPS7, MRRF, MRS2, MRTFA, MRTFB, MRTO4, MS4A1, MS4A14, MS4A18,
MS4A3, MS4A5, MS4A6A, MS4A6E, MS4A7, MS4A8, MSANTD2, MSANTD3, MSANTD4, MSC, MSH2, MSH3, MSH4, MSH5, MSH6, MSI1, MSI2, MSL1, MSL2, MSL3, MSLN, MSMB, MSMO1, MSMP, MSN,
MSR1, MSRA, MSRB1, MSRB2, MSS51, MST1, MSTO1, MSX2, MT-ATP6, MT-ATP8, MT-CO1, MT-CO2, MT-CO3, MT-CYB, MT-ND1, MT-ND2, MT-ND3, MT-ND4, MT-ND4L, MT-ND5, MT-ND6, MT1B, MT1F, MT1M, MT1X,
MT2A, MTA1, MTA2, MTA3, MTAP, MTARC1, MTARC2, MTBP, MTCH1, MTCH2, MTCL1, MTCL2, MTCL3, MTCP1, MTDH, MTERF1, MTERF2, MTERF3, MTERF4, MTF1, MTF2, MTFMT, MTFP1, MTFR1, MTFR1L,
MTFR2, MTG1, MTG2, MTHFD1, MTHFD1L, MTHFD2, MTHFD2L, MTHFR, MTHFS, MTHFSD, MTIF2, MTIF3, MTLN, MTMR1, MTMR10, MTMR11, MTMR12, MTMR14, MTMR2, MTMR3, MTMR4, MTMR7, MTMR8, MTMR9, MTNAP1,
MTNR1A, MTO1, MTOR, MTPAP, MTPN, MTR, MTRES1, MTREX, MTRF1, MTRF1L, MTRFR, MTRNR2L1, MTRNR2L3, MTSS1, MTSS2, MTTP, MTURN, MTUS1, MTUS2, MTX1, MTX2, MTX3, MUC1, MUC12, MUC19,
MUC2, MUC20, MUC3A, MUC5B, MUL1, MUS81, MUTYH, MVB12A, MVB12B, MVD, MVK, MVP, MX1, MX2, MXD1, MXD3, MXD4, MXI1, MXRA5, MXRA8, MYADM, MYB, MYBBP1A, MYBL1, MYBL2,
MYBPC1, MYBPC2, MYBPHL, MYC, MYCBP, MYCBP2, MYCL, MYCN, MYCT1, MYD88, MYDGF, MYEF2, MYEOV, MYG1, MYH10, MYH11, MYH14, MYH3, MYH7B, MYH9, MYL11, MYL12A, MYL12B, MYL4, MYL5,
MYL6, MYL6B, MYLIP, MYLK, MYLK3, MYLK4, MYNN, MYO10, MYO15A, MYO15B, MYO16, MYO18A, MYO18B, MYO19, MYO1A, MYO1B, MYO1C, MYO1D, MYO1E, MYO1F, MYO1G, MYO3B, MYO5A, MYO5B, MYO5C,
MYO6, MYO7A, MYO7B, MYO9A, MYO9B, MYOC, MYOCOS, MYOD1, MYOF, MYOG, MYOM2, MYOM3, MYORG, MYOT, MYOZ2, MYOZ3, MYPN, MYPOP, MYRF, MYRFL, MYRIP, MYSM1, MYT1L, MYZAP, MZB1,
MZF1, MZT1, MZT2A, MZT2B, N4BP1, N4BP2, N4BP2L2, N4BP3, NAA15, NAA16, NAA20, NAA25, NAA30, NAA35, NAA38, NAA40, NAA50, NAA60, NAA80, NAAA, NAALAD2, NAALADL1, NAALADL2, NAB1, NAB2,
NABP1, NABP2, NACA, NACA2, NACAD, NACC1, NACC2, NADK, NADK2, NADSYN1, NAE1, NAF1, NAGA, NAGK, NAGLU, NAGPA, NAGS, NAIF1, NALCN, NALF1, NAMPT, NANOGNB, NANOS1, NANOS2, NANOS3,
NANP, NANS, NAP1L1, NAP1L2, NAP1L4, NAPA, NAPB, NAPEPLD, NAPG, NAPRT, NAPSA, NARF, NARS1, NARS2, NASP, NAT1, NAT10, NAT14, NAT9, NATD1, NAV1, NAV2, NAV3, NAXE, NBAS,
NBDY, NBEA, NBEAL1, NBEAL2, NBL1, NBN, NBPF1, NBPF11, NBPF12, NBPF19, NBPF3, NBPF9, NBR1, NCAM1, NCAM2, NCAPD2, NCAPD3, NCAPG, NCAPG2, NCAPH, NCAPH2, NCBP1, NCBP2, NCBP2AS2, NCBP2L,
NCBP3, NCCRP1, NCDN, NCEH1, NCK1, NCK2, NCKAP1, NCKAP1L, NCKAP5L, NCKIPSD, NCLN, NCOA1, NCOA2, NCOA3, NCOA4, NCOA5, NCOA6, NCOA7, NCOR1, NCOR2, NCR2, NCR3, NCR3LG1, NCSTN, NDC1,
NDC80, NDE1, NDEL1, NDFIP1, NDFIP2, NDNF, NDOR1, NDP, NDRG1, NDRG2, NDRG3, NDRG4, NDST1, NDST2, NDST3, NDST4, NDUFA1, NDUFA10, NDUFA11, NDUFA12, NDUFA13, NDUFA2, NDUFA3, NDUFA5, NDUFA6,
NDUFA7, NDUFA8, NDUFA9, NDUFAB1, NDUFAF1, NDUFAF2, NDUFAF3, NDUFAF4, NDUFAF5, NDUFAF6, NDUFAF7, NDUFAF8, NDUFB1, NDUFB10, NDUFB11, NDUFB2, NDUFB3, NDUFB4, NDUFB5, NDUFB6, NDUFB7, NDUFB8, NDUFB9, NDUFC1, NDUFC2,
NDUFC2-KCTD14, NDUFS1, NDUFS2, NDUFS3, NDUFS4, NDUFS5, NDUFS6, NDUFS7, NDUFS8, NDUFV1, NDUFV2, NDUFV3, NEB, NEBL, NECAB2, NECAB3, NECAP1, NECAP2, NECTIN1, NECTIN2, NECTIN3, NECTIN4, NEDD1, NEDD4, NEDD4L,
NEDD8, NEDD8-MDP1, NEDD9, NEFH, NEFM, NEGR1, NEIL1, NEIL3, NEK1, NEK10, NEK11, NEK2, NEK3, NEK4, NEK6, NEK7, NEK8, NEK9, NELFA, NELFB, NELFCD, NELFE, NELL1, NELL2, NEMF,
NEMP1, NEMP2, NENF, NEO1, NES, NET1, NETO1, NETO2, NEU1, NEU3, NEURL1, NEURL1B, NEURL2, NEURL3, NEURL4, NEUROD4, NEUROG3, NEXN, NF1, NF2, NFASC, NFAT5, NFATC1, NFATC2, NFATC2IP,
NFATC3, NFATC4, NFE2, NFE2L1, NFE2L2, NFE2L3, NFIA, NFIB, NFIC, NFIL3, NFIX, NFKB1, NFKB2, NFKBIA, NFKBIB, NFKBID, NFKBIE, NFKBIL1, NFKBIZ, NFRKB, NFS1, NFU1, NFX1, NFXL1, NFYA,
NFYB, NFYC, NGB, NGDN, NGEF, NGFR, NGLY1, NGRN, NHEJ1, NHERF1, NHERF2, NHLH2, NHLRC1, NHLRC2, NHLRC3, NHLRC4, NHP2, NHS, NHSL1, NHSL2, NHSL3, NIBAN1, NIBAN2, NIBAN3, NICN1,
NICOL1, NID2, NIF3L1, NIFK, NIM1K, NIN, NINJ1, NINJ2, NINL, NIP7, NIPA1, NIPA2, NIPAL1, NIPAL2, NIPAL3, NIPBL, NIPSNAP1, NIPSNAP2, NIPSNAP3A, NISCH, NIT1, NIT2, NKAIN1, NKAIN2, NKAIN3,
NKAIN4, NKAP, NKAPD1, NKD1, NKD2, NKG7, NKIRAS1, NKIRAS2, NKPD1, NKRF, NKTR, NKX2-2, NKX3-1, NKX3-2, NLE1, NLGN1, NLGN2, NLK, NLN, NLRC3, NLRC5, NLRP1, NLRP10, NLRP2, NLRP3,
NLRX1, NMBR, NMD3, NME1, NME2, NME3, NME4, NME5, NME6, NME7, NME8, NME9, NMI, NMNAT1, NMNAT2, NMRAL1, NMRK1, NMT1, NMT2, NNMT, NNT, NOA1, NOAZFP, NOB1, NOBOX,
NOC2L, NOC3L, NOC4L, NOCT, NOD1, NODAL, NOG, NOL10, NOL11, NOL12, NOL3, NOL4, NOL4L, NOL6, NOL7, NOL8, NOL9, NOLC1, NOM1, NONO, NOP10, NOP14, NOP16, NOP2, NOP53,
NOP56, NOP58, NOP9, NOPCHAP1, NOS1, NOS1AP, NOS3, NOSIP, NOSTRIN, NOTCH1, NOTCH2NLA, NOTCH4, NOVA1, NOX3, NOX5, NOXA1, NOXO1, NOXRED1, NPAS1, NPAS2, NPAS3, NPAS4, NPAT, NPB, NPC1,
NPC1L1, NPC2, NPDC1, NPEPL1, NPEPPS, NPFF, NPFFR2, NPHP1, NPHP3, NPHP4, NPHS1, NPIPB2, NPIPB8, NPL, NPLOC4, NPM1, NPM2, NPM3, NPNT, NPPB, NPPC, NPR1, NPR2, NPR3, NPRL2,
NPRL3, NPTN, NPTX1, NPTX2, NPTXR, NPW, NPY, NPY1R, NPY5R, NQO1, NQO2, NR0B1, NR0B2, NR1D1, NR1D2, NR1H2, NR1H3, NR1H4, NR2C1, NR2C2, NR2C2AP, NR2E3, NR2F1, NR2F2, NR2F6,
NR3C1, NR3C2, NR4A1, NR4A2, NR4A3, NR5A2, NR6A1, NRAP, NRARP, NRAS, NRBF2, NRBP1, NRCAM, NRDC, NRDE2, NREP, NRF1, NRG1, NRG3, NRG4, NRIP1, NRK, NRL, NRM, NRN1,
NRN1L, NRP1, NRP2, NRROS, NRSN1, NRSN2, NRXN1, NRXN2, NSA2, NSD1, NSD2, NSD3, NSF, NSFL1C, NSG1, NSG2, NSL1, NSMAF, NSMCE1, NSMCE2, NSMCE3, NSMCE4A, NSMF, NSRP1, NSUN2,
NSUN3, NSUN4, NSUN5, NSUN6, NSUN7, NT5C, NT5C1B, NT5C2, NT5C3A, NT5C3B, NT5DC1, NT5DC2, NT5DC3, NT5E, NT5M, NTAN1, NTAQ1, NTHL1, NTM, NTMT1, NTN1, NTN4, NTNG1, NTNG2, NTPCR,
NTRK1, NTRK2, NTRK3, NTS, NUAK1, NUAK2, NUB1, NUBP1, NUBP2, NUBPL, NUCB1, NUCB2, NUCKS1, NUCLEOLIN, NUDC, NUDCD1, NUDCD2, NUDCD3, NUDT1, NUDT12, NUDT13, NUDT14, NUDT15, NUDT16, NUDT16L1,
NUDT17, NUDT18, NUDT19, NUDT2, NUDT21, NUDT3, NUDT4, NUDT4B, NUDT5, NUDT6, NUDT7, NUDT8, NUDT9, NUF2, NUFIP1, NUFIP2, NUGGC, NUMA1, NUMB, NUMBL, NUP107, NUP133, NUP153, NUP155, NUP160,
NUP188, NUP205, NUP210, NUP214, NUP35, NUP37, NUP42, NUP43, NUP50, NUP54, NUP58, NUP62, NUP85, NUP88, NUP93, NUP98, NUPR1, NUS1, NUSAP1, NUTF2, NUTM1, NVL, NWD1, NXF1, NXN,
NXNL2, NXPE3, NXPH1, NXPH2, NXPH4, NXT1, NXT2, NYAP1, NYAP2, NYNRIN, NYX, OARD1, OAS1, OAS2, OAS3, OASL, OAT, OAZ1, OAZ2, OAZ3, OBI1, OBSCN, OBSCN-AS1, OBSL1, OCC1,
OCEL1, OCIAD1, OCIAD2, OCLN, OCRL, ODAD1, ODAD2, ODAD3, ODAD4, ODAM, ODAPH, ODC1, ODF1, ODF2, ODF2L, ODR4, OFCC1, OFD1, OGA, OGDH, OGDHL, OGFOD1, OGFOD2, OGFOD3, OGFR,
OGFRL1, OGG1, OGN, OGT, OIP5, OLA1, OLAH, OLFM1, OLFM2, OLFM3, OLFML1, OLFML2A, OLFML3, OLIG3, OLR1, OMA1, OMD, ONECUT2, OOEP, OOSP3, OPA1, OPA3, OPALIN, OPN3, OPRK1,
OPRL1, OR10A3, OR10AG1, OR10C1, OR10G7, OR10H2, OR10T2, OR10V1, OR10W1, OR13A1, OR13J1, OR14I1, OR14K1, OR1E2, OR1L3, OR1L8, OR1N2, OR2A14, OR2B11, OR2F2, OR2H2, OR2I1, OR2L3, OR4C3, OR4D9,
OR4K5, OR51F1, OR52B6, OR52K1, OR52N2, OR56B1, OR5H14, OR5M9, OR5P3, OR6B1, OR6B3, OR6C3, OR6C4, OR6F1, OR6N2, OR6P1, OR6X1, OR7G2, OR8G1, OR8J1, OR8S1, OR9A2, OR9G1, ORAI1, ORAI2,
ORAI3, ORC1, ORC2, ORC3, ORC4, ORC5, ORC6, ORMDL1, ORMDL2, ORMDL3, OS9, OSBP, OSBP2, OSBPL10, OSBPL11, OSBPL1A, OSBPL2, OSBPL3, OSBPL6, OSBPL7, OSBPL8, OSBPL9, OSCAR, OSER1, OSGEP,
OSGEPL1, OSGIN1, OSGIN2, OSM, OSMR, OSR2, OST4, OSTC, OSTF1, OSTM1, OSTN, OTOF, OTOP2, OTOR, OTUB1, OTUB2, OTUD1, OTUD3, OTUD4, OTUD5, OTUD6B, OTUD7A, OTUD7B, OTULIN, OTULINL,
OTX1, OVCA2, OVGP1, OVOL1, OVOL2, OXA1L, OXCT1, OXGR1, OXLD1, OXNAD1, OXR1, OXSM, OXSR1, OXT, OXTR, P2RX1, P2RX2, P2RX3, P2RX4, P2RX5, P2RX6, P2RX7, P2RY1, P2RY10, P2RY13,
P2RY14, P2RY2, P2RY6, P2RY8, P3H2, P3H4, P3R3URF, P3R3URF-PIK3R3, P4HA1, P4HA2, P4HA3, P4HB, P4HTM, PA2G4, PAAF1, PAAT, PABIR1, PABIR2, PABIR3, PABPC1, PABPC1L, PABPC4, PABPC4L, PABPN1, PACC1,
PACRG, PACRGL, PACS1, PACS2, PACSIN1, PACSIN2, PACSIN3, PADI1, PADI2, PADI3, PADI4, PAEP, PAF1, PAFAH1B1, PAFAH1B2, PAFAH1B3, PAFAH2, PAG1, PAGR1, PAH, PAICS, PAIP1, PAIP2, PAIP2B, PAK1,
PAK1IP1, PAK2, PAK4, PAK5, PAK6, PALB2, PALD1, PALLD, PALM, PALM2AKAP2, PALM3, PALMD, PALS1, PALS2, PAM, PAM16, PAMR1, PAN2, PAN3, PANK1, PANK2, PANK3, PANK4, PANX1, PAOX,
PAPLN, PAPOLA, PAPOLG, PAPPA, PAPPA2, PAPSS1, PAPSS2, PAQR3, PAQR4, PAQR5, PAQR8, PARD3, PARD3B, PARD6A, PARD6B, PARD6G, PARG, PARK7, PARL, PARM1, PARN, PARP1, PARP10, PARP11, PARP12,
PARP14, PARP16, PARP2, PARP3, PARP4, PARP6, PARP8, PARP9, PARPBP, PARS2, PARVA, PASK, PATE2, PATJ, PATL1, PATL2, PATZ1, PAWR, PAX2, PAX5, PAX6, PAX8, PAX9, PAXBP1, PAXIP1,
PAXX, PBDC1, PBK, PBLD, PBRM1, PBX1, PBX2, PBX3, PBXIP1, PC, PCBD1, PCBD2, PCBP1, PCBP2, PCBP3, PCBP4, PCCA, PCCB, PCDH1, PCDH10, PCDH12, PCDH15, PCDH17, PCDH18, PCDH20,
PCDH7, PCDH9, PCDHA1, PCDHA6, PCDHAC1, PCDHAC2, PCDHB10, PCDHB11, PCDHB13, PCDHB14, PCDHB2, PCDHB3, PCDHB5, PCDHB7, PCDHB8, PCDHGA10, PCDHGA12, PCDHGA3, PCDHGA6, PCDHGA7, PCDHGA9, PCDHGB1, PCDHGB3, PCDHGB6, PCDHGC3,
PCDHGC4, PCDHGC5, PCED1A, PCED1B, PCF11, PCGF1, PCGF2, PCGF3, PCGF5, PCGF6, PCID2, PCIF1, PCK2, PCLAF, PCLO, PCM1, PCMT1, PCMTD1, PCMTD2, PCNA, PCNP, PCNT, PCNX1, PCNX2, PCNX3,
PCNX4, PCOLCE, PCOLCE2, PCP4, PCSK1, PCSK2, PCSK4, PCSK5, PCSK6, PCSK7, PCSK9, PCTP, PCYOX1, PCYOX1L, PCYT1A, PCYT1B, PCYT2, PDAP1, PDCD10, PDCD11, PDCD1LG2, PDCD2, PDCD2L, PDCD4, PDCD5,
PDCD6, PDCD6IP, PDCD7, PDCL, PDCL3, PDE10A, PDE11A, PDE12, PDE1A, PDE1B, PDE2A, PDE3A, PDE3B, PDE4A, PDE4B, PDE4D, PDE4DIP, PDE5A, PDE6D, PDE6G, PDE6H, PDE7A, PDE7B, PDE8A, PDE9A,
PDF, PDGFB, PDGFC, PDGFD, PDGFRA, PDGFRB, PDGFRL, PDHA1, PDHB, PDHX, PDIA3, PDIA4, PDIA5, PDIA6, PDIK1L, PDK1, PDK2, PDK3, PDK4, PDLIM1, PDLIM2, PDLIM3, PDLIM4, PDLIM5, PDLIM7,
PDP1, PDP2, PDPK1, PDPN, PDRG1, PDS5A, PDS5B, PDSS1, PDSS2, PDXDC1, PDXK, PDXP, PDZD2, PDZD4, PDZD7, PDZD8, PDZD9, PDZK1, PDZK1IP1, PDZRN3, PDZRN4, PEA15, PEAK1, PEAR1, PEBP1,
PEBP4, PECAM1, PECR, PEDS1, PEDS1-UBE2V1, PEF1, PEG10, PELI1, PELI2, PELI3, PELO, PELP1, PEMT, PEPD, PER1, PER2, PER3, PERCC1, PERM1, PERP, PES1, PET100, PET117, PEX1, PEX10,
PEX11A, PEX11B, PEX11G, PEX12, PEX13, PEX14, PEX16, PEX19, PEX2, PEX26, PEX3, PEX39, PEX5, PEX5L, PEX6, PEX7, PF4, PFAS, PFDN1, PFDN2, PFDN4, PFDN5, PFDN6, PFKFB1, PFKFB2,
PFKFB3, PFKFB4, PFKL, PFKM, PFKP, PFN1, PFN2, PFN3, PFN4, PGAM1, PGAM2, PGAM5, PGAP1, PGAP2, PGAP3, PGAP4, PGBD1, PGBD2, PGBD3, PGBD4, PGBD5, PGC, PGCKA1, PGD, PGGT1B,
PGK1, PGLS, PGLYRP2, PGM1, PGM2, PGM2L1, PGM3, PGM5, PGP, PGPEP1, PGR, PGRMC2, PGS1, PHACTR1, PHACTR2, PHACTR4, PHAF1, PHAX, PHB1, PHB2, PHC1, PHC2, PHC3, PHETA1, PHETA2,
PHF1, PHF10, PHF11, PHF12, PHF13, PHF14, PHF19, PHF2, PHF20, PHF20L1, PHF21A, PHF21B, PHF23, PHF3, PHF5A, PHF6, PHF7, PHF8, PHGDH, PHIP, PHKA2, PHKB, PHKG1, PHKG2, PHLDA1,
PHLDA2, PHLDA3, PHLDB1, PHLDB2, PHLPP1, PHLPP2, PHOSPHO1, PHOSPHO2, PHOX2A, PHOX2B, PHPT1, PHRF1, PHTF1, PHTF2, PHYH, PHYHD1, PHYHIP, PHYHIPL, PHYKPL, PI15, PI16, PI4K2A, PI4K2B, PI4KA, PI4KB,
PIAS1, PIAS2, PIAS3, PIAS4, PIBF1, PICALM, PICK1, PIDD1, PIERCE1, PIERCE2, PIEZO1, PIEZO2, PIF1, PIGA, PIGB, PIGBOS1, PIGC, PIGF, PIGG, PIGH, PIGK, PIGL, PIGM, PIGN, PIGO
